GO term: polytene chromosome band
Species: Drosophila melanogaster
Database: Gene Ontology annotations
Description: A stretch of densely packed chromatin along the polytene chromosome, visible as a morphologically distinct band.
Identifier: GO:0005704
Parent terms: is a chromosomal region; part of polytene chromosome
Aspect: cellular component
Evidence codes: IDA direct assay

Genes annotated directly (30):
- His2A:CG33862 (histone H2A): located in, IDA PMID:10801889
- Cp190 (Centrosomal protein 190kD): located in, IDA PMID:21194420
- Spps (Sp1-like factor for pairing sensitive-silencing): located in, IDA PMID:20627963
- His2A:CG31618 (histone H2A): located in, IDA PMID:10801889
- mod(mdg4) (modifier of mdg4): located in, IDA PMID:21194420
- His2A:CG33817 (histone H2A): located in, IDA PMID:10801889
- Nup98-96 (Nucleoporin 98-96kD): located in, IDA PMID:20144760
- His2A:CG33808 (histone H2A): located in, IDA PMID:10801889
- His2A:CG33826 (histone H2A): located in, IDA PMID:10801889
- Elba2 (Early boundary activity 2): located in, IDA PMID:27687115
- His2A:CG33838 (histone H2A): located in, IDA PMID:10801889
- His2A:CG33865 (histone H2A): located in, IDA PMID:10801889
- Abd-B (Abdominal B): located in, IDA PMID:12835385
- His2A:CG33814 (histone H2A): located in, IDA PMID:10801889
- His2A:CG33841 (histone H2A): located in, IDA PMID:10801889
- Ubi-p5E (Ubiquitin-5E): located in, IDA PMID:7924622
- trx (trithorax): located in, IDA PMID:12835385
- abd-A (abdominal A): located in, IDA PMID:12835385
- His2A:CG33829 (histone H2A): located in, IDA PMID:10801889
- Pc (Polycomb): located in, IDA PMID:12835385
- His2A:CG33850 (histone H2A): located in, IDA PMID:10801889
- His2A:CG33847 (histone H2A): located in, IDA PMID:10801889
- Nup50 (Nucleoporin 50kD): located in, IDA PMID:20144760
- His2A:CG33820 (histone H2A): located in, IDA PMID:10801889
- Ubx (Ultrabithorax): located in, IDA PMID:12835385
- His2A:CG33844 (histone H2A): located in, IDA PMID:10801889
- His2A:CG33823 (histone H2A): located in, IDA PMID:10801889
- His2A:CG33832 (histone H2A): located in, IDA PMID:10801889
- ADD1 (ADD domain-containing protein 1): located in, IDA PMID:25437195
- His2A:CG33835 (histone H2A): located in, IDA PMID:10801889
